Organism: Mus musculus
Source: Rat Genome Database disease ontology annotations
Evidence codes: IAGP association of genotype and phenotype; ISO sequence orthology

Genes annotated directly (2):
- Bmpr1b (bone morphogenetic protein receptor, type 1B): ISO from ClinVar
- Gdf5 (growth differentiation factor 5): IAGP from MouseDO; ISO from OMIM; ISO from ClinVar PMID:25741868

Disease: acromesomelic dysplasia, Hunter-Thompson type
An acromesomelic dysplasia that has material basis in mutation in AMDH gene which results in normal axial skeleton but fused bones in the located in hand or located in foot.
Identifier: DOID:0080051
Synonyms: acromesomelic dysplasia 2C; acromesomelic dysplasia 2C, Hunter-Thompson type; AMD2C; AMDH
Parent terms: is a autosomal recessive disease; is a acromesomelic dysplasia
